Pancreatic atrophy
Homo sapiens, Human Phenotype Ontology gene annotations

Wasting (shrinking) of the pancreas.

Identifier: HP:6000156
Parent terms: is a Abnormal pancreas morphology

Genes with this phenotype in their diseases (1):
- HNF1B (HNF1 homeobox B): renal cysts and diabetes syndrome (OMIM:137920, 9/15)
